Organism: Macaca mulatta
Source: Gene Ontology annotations
Aspect: biological process
Evidence codes: IBA biological aspect of ancestor; IEA electronic annotation

Genes annotated directly (2):
- MAMU-F (major histocompatibility complex, class I, F): involved in, IBA; IEA
- MAMU-E (major histocompatibility complex, class I, E): involved in, IBA; IEA

Genes annotated directly: involved in, IBA (18):
A0A5F7Z919 A0A5F8A6E2 A0A5F8AGU7 AZGP1 H9H2Y6 H9H333 LOC100426197 LOC106995452 LOC106998081 LOC694076 LOC694135 LOC694341 LOC694372 LOC694466 LOC694600 LOC719702 LOC720132 MAMU-A3

Further genes annotated to more specific terms (1):
MAMU-DOB

GO term: antigen processing and presentation of endogenous peptide antigen via MHC class Ib
The process in which an antigen-presenting cell expresses a peptide antigen of endogenous origin on its cell surface in association with an MHC class Ib protein complex. The peptide is typically a fragment of a larger endogenous protein which has been degraded within the cell. Class Ib here refers to non-classical class I molecules, such as those of the HLA-E gene family.
Identifier: GO:0002476
Synonyms: endogenous peptide antigen processing and presentation via MHC class Ib
Parent terms: is a antigen processing and presentation of peptide antigen via MHC class Ib; is a antigen processing and presentation of endogenous peptide antigen
Child terms with annotated genes: antigen processing and presentation of endogenous peptide antigen via MHC class Ib via ER pathway (1)
